Artibeus planirostris: curated Gene Ontology annotations
Source: UniProt-GOA
Evidence codes: ISS sequence or structural similarity

mitochondrial inner membrane (cellular component, GO:0005743)
- MT-CYB (Cytochrome b): located in, ISS
